Phenotype: short facial bone
Species: Mus musculus
Database: Mouse Genome Informatics, Mammalian Phenotype annotations of single-gene genotypes
Description: length reduction or truncation of one or more facial bones
Identifier: MP:0030384
Synonyms: decreased facial bone length; reduced facial bone length; short facial bones; shortened facial bones; truncated facial bones
Parent terms: is a abnormal viscerocranium morphology
Child terms with annotated genes: short mandible (69); short premaxilla (16); short maxilla (47); short zygomatic bone (4); short frontal bone (14); short presphenoid bone (1); short nasal bone (41); short zygomatic arch (1)

Genes whose perturbation gives this phenotype (4):
- B3glct (beta-3-glucosyltransferase): B3glct<tm1b(KOMP)Wtsi>/B3glct<tm1b(KOMP)Wtsi> PMID:31600785; B3glct<tm1.2Nari>/B3glct<tm1.2Nari> PMID:31600785
- Lztr1 (leucine-zipper-like transcriptional regulator, 1): Lztr1<em2Tumg>/Lztr1<+> PMID:39352760
- Col2a1 (collagen, type II, alpha 1): Col2a1<tm1Prc>/Col2a1<tm1Prc> PMID:7590256; Col2a1<tm1Prc>/Col2a1<tm1Prc> PMID:11680679; Col2a1<tm1Dshh>/Col2a1<tm1Dshh> PMID:24475193
- Chst11 (carbohydrate sulfotransferase 11): Chst11<Gt(PT-1)1Wran>/Chst11<Gt(PT-1)1Wran> PMID:16079159

Further genes annotated to more specific terms (112):
- Alkbh1 (alkB homolog 1, histone H2A dioxygenase)
- Alx1 (ALX homeobox 1)
- am (amputated)
- Ankrd11 (ankyrin repeat domain 11)
- Arid5b (AT-rich interaction domain 5B)
- Arsb (arylsulfatase B)
- Baz1b (bromodomain adjacent to zinc finger domain, 1B)
- Bcl11b (B cell leukemia/lymphoma 11B)
- Bey (bulgy-eye)
- Bmp4 (bone morphogenetic protein 4)
- Bmp5 (bone morphogenetic protein 5)
- Br (brachyrrhine)
- Brd4 (bromodomain containing 4)
- Cacna1s (calcium channel, voltage-dependent, L type, alpha 1S subunit)
- can (cartilage anomaly)
- Cask (calcium/calmodulin dependent serine protein kinase)
- Ccn2 (cellular communication network factor 2)
- Chrd (chordin)
- Chuk (conserved helix-loop-helix ubiquitous kinase)
- Col11a1 (collagen, type XI, alpha 1)
- Crebbp (CREB binding protein)
- Crkl (Crk like proto-oncogene, adaptor protein)
- Dlx5 (distal-less homeobox 5)
- Dnmt3b (DNA methyltransferase 3B)
- E330023G01Rik (RIKEN cDNA E330023G01 gene)
- Ednra (endothelin receptor type A)
- Egfr (epidermal growth factor receptor)
- Fgf9 (fibroblast growth factor 9)
- Fgfr1 (fibroblast growth factor receptor 1)
- Fgfr2 (fibroblast growth factor receptor 2)
- Fgfr3 (fibroblast growth factor receptor 3)
- Foxc1 (forkhead box C1)
- frg
- Gas1 (growth arrest specific 1)
- Gja1 (gap junction protein, alpha 1)
- Gli2 (GLI-Kruppel family member GLI2)
- Gsc (goosecoid homeobox)
- Gt(ROSA)26Sor (gene trap ROSA 26, Philippe Soriano)
- Gy (gyro deletion region)
- Hand2 (heart and neural crest derivatives expressed 2)
- Hbs1l (Hbs1-like (S. cerevisiae))
- Hc (hemolytic complement)
- Hnrnph2 (heterogeneous nuclear ribonucleoprotein H2)
- Hoxa3 (homeobox A3)
- Hras (Hras proto-oncogene, GTPase)
- Hspg2 (perlecan (heparan sulfate proteoglycan 2))
- Ifitm5 (interferon induced transmembrane protein 5)
- Ihh (Indian hedgehog)
- Kat6b (K(lysine) acetyltransferase 6B)
- Kmt2d (lysine (K)-specific methyltransferase 2D)
- Limk2 (LIM domain kinase 2)
- Lmna (lamin A)
- Loxl3 (lysyl oxidase-like 3)
- Ltbp1 (latent transforming growth factor beta binding protein 1)
- Ltbp3 (latent transforming growth factor beta binding protein 3)
- Mir140 (microRNA 140)
- Mmp14 (matrix metallopeptidase 14 (membrane-inserted))
- Mmp2 (matrix metallopeptidase 2)
- Msx1 (msh homeobox 1)
- Nkd1 (naked cuticle 1)
- Npr2 (natriuretic peptide receptor 2)
- Pappa2 (pappalysin 2)
- Pax7 (paired box 7)
- Pdpk1 (3-phosphoinositide dependent protein kinase 1)
- Pds5b (PDS5 cohesin associated factor B)
- Pfas (phosphoribosylformylglycinamidine synthase (FGAR amidotransferase))
- Phex (phosphate regulating endopeptidase homolog, X-linked)
- Pitx1 (paired-like homeodomain transcription factor 1)
- Pkdcc (protein kinase domain containing, cytoplasmic)
- pn (pugnose)
- Pole4 (polymerase (DNA-directed), epsilon 4 (p12 subunit))
- Prdm16 (PR domain containing 16)
- Prickle1 (prickle planar cell polarity protein 1)
- Prkra (protein kinase, interferon inducible double stranded RNA dependent activator)
- Psip1 (PC4 and SFRS1 interacting protein 1)
- Ptcra (pre T cell antigen receptor alpha)
- Pth1r (parathyroid hormone 1 receptor)
- Pthlh (parathyroid hormone-like peptide)
- Rai1 (retinoic acid induced 1)
- Rdns
- Rfng (RFNG O-fucosylpeptide 3-beta-N-acetylglucosaminyltransferase)
- Ror2 (receptor tyrosine kinase-like orphan receptor 2)
- Rps6ka3 (ribosomal protein S6 kinase A3)
- Rspo2 (R-spondin 2)
- Ryk (receptor-like tyrosine kinase)
- Satb2 (special AT-rich sequence binding protein 2)
- sbse
- Schip1 (schwannomin interacting protein 1)
- Sh3pxd2b (SH3 and PX domains 2B)
- Six1 (sine oculis-related homeobox 1)
- Ski (ski proto-oncogene)
- Slc10a7 (solute carrier family 10 (sodium/bile acid cotransporter family), member 7)
- Sostdc1 (sclerostin domain containing 1)
- Sox9 (SRY (sex determining region Y)-box 9)
- Spry2 (sprouty RTK signaling antagonist 2)
- Tbx1 (T-box 1)
- Tbx15 (T-box 15)
- Tcof1 (treacle ribosome biogenesis factor 1)
- Tfap2a (transcription factor AP-2, alpha)
- Tgfb2 (transforming growth factor, beta 2)
- Tgif1 (TGFB-induced factor homeobox 1)
- Tiparp (TCDD-inducible poly(ADP-ribose) polymerase)
- Tmco1 (transmembrane and coiled-coil domains 1)
- Tmem107 (transmembrane protein 107)
- Tmem94 (transmembrane protein 94)
- Trps1 (transcriptional repressor GATA binding 1)
- Vegfa (vascular endothelial growth factor A)
- Wdr19 (WD repeat domain 19)
- Wnt5a (WNT family member 5A)
- Wwp2 (WW domain containing E3 ubiquitin protein ligase 2)
- Xylt1 (xylosyltransferase 1)
- Zeb1 (zinc finger E-box binding homeobox 1)
